# Cebpd (CCAAT/enhancer binding protein delta)

Organism: Mus musculus
Source: TransmiR v3, ChIP-seq

Level 1: binding at a predicted promoter (79):
mmu-mir-12191, mmu-mir-6987, mmu-mir-196a-1, mmu-mir-6926, mmu-mir-1938, mmu-mir-12201, mmu-mir-7073, mmu-mir-1948, mmu-mir-7079, mmu-mir-6394, mmu-mir-708, mmu-mir-5627, mmu-mir-8098, mmu-mir-6367, mmu-mir-7054, mmu-mir-706, mmu-mir-9-1, mmu-mir-760, mmu-mir-7011, mmu-mir-6348, mmu-mir-12180, mmu-mir-6997, mmu-mir-7059, mmu-mir-6999, mmu-mir-6955,
mmu-mir-698, mmu-mir-139, mmu-mir-670, mmu-mir-7087, mmu-mir-707, mmu-mir-146b, mmu-mir-3064, mmu-mir-3473d, mmu-mir-1941, mmu-mir-331, mmu-mir-5113, mmu-mir-3960, mmu-mir-12195, mmu-mir-3084-2, mmu-mir-5623, mmu-mir-129-2, mmu-mir-350, mmu-mir-6546, mmu-mir-8100, mmu-mir-1955, mmu-mir-101c, mmu-mir-7233, mmu-mir-3094, mmu-mir-29a, mmu-mir-1946b,
mmu-mir-5101, mmu-mir-125b-2, mmu-mir-7025, mmu-mir-3966, mmu-mir-5135, mmu-mir-1933, mmu-mir-345, mmu-mir-29b-1, mmu-mir-6972, mmu-mir-7047, mmu-mir-6963, mmu-mir-6977, mmu-mir-203, mmu-mir-12196, mmu-mir-3093, mmu-mir-12202, mmu-mir-2861, mmu-mir-3473e, mmu-mir-6541, mmu-mir-6376, mmu-mir-497b, mmu-mir-6346, mmu-mir-12192, mmu-mir-12197, mmu-mir-1902,
mmu-mir-1942, mmu-mir-5124a, mmu-mir-6928, mmu-mir-6957

Level 2: binding at a promoter supported by high-throughput data (44):
- mmu-mir-6942
- mmu-mir-6933
- mmu-mir-26b
- mmu-mir-324
- mmu-mir-6371
- mmu-mir-15b
- mmu-mir-223
- mmu-mir-7676-2
- mmu-mir-7677
- mmu-mir-6949
- mmu-mir-8101
- mmu-mir-16-1
- mmu-mir-6994
- mmu-mir-1981
- mmu-mir-15a
- mmu-mir-6967-1
- mmu-mir-3098
- mmu-mir-181a-2
- mmu-mir-7064
- mmu-mir-6952
- mmu-mir-6954
- mmu-mir-7048
- mmu-mir-7075
- mmu-mir-3057
- mmu-mir-761
- mmu-mir-7006
- mmu-mir-7014
- mmu-mir-5624
- mmu-mir-5046
- mmu-mir-16-2
- mmu-mir-1962
- mmu-mir-6978
- mmu-mir-8106
- mmu-mir-7042
- mmu-mir-6983
- mmu-mir-6967-2
- mmu-mir-128-1
- mmu-mir-7678
- mmu-mir-8090
- mmu-mir-181b-2
- mmu-mir-330
- mmu-mir-21a
- mmu-mir-5103
- mmu-mir-28c
